Set: LINC00518
Species: Homo sapiens
Database: Enrichr library lncHUB lncRNA Co-Expression
Set type: genes whose expression correlates most with the named gene across public RNA-seq samples
Resource: https://amp.pharm.mssm.edu/lnchub/

Genes (100):
ABCB5 ACCSL AGPAT1 ALX1 ANXA5 AP1S2 BTN2A2 C10orf90 CA14 CABLES1 CAPN3 CDK2 CEP295NL CHCHD6 CLCN7 CRTAP CYTH3 DSTYK EDNRB ENTHD1 EXTL1 FARP2 FBXO7 FMN1 FZD9
GAPDHS GLMP GPR137B GPR143 GYPC HPS4 HPS5 IL12RB2 IRF4 KCNAB2 LRRN4CL LZTS1 MFSD12 MIMS2 MITF MLANA MMP17 MOK MRPL44 MYEF2 MYO10 MYO5A NSG1 OR7A5 OSTM1
P2RX7 PARVB PAX3 PHACTR1 PIGY PIR PKNOX2 PLXNC1 PMEL PPT2 PPT2-EGFL8 PRAME PRDM7 RAB38 RENBP RGS20 ROPN1 ROPN1B RTTN SDCBP SGCD SLC18B1 SLC24A5 SLC35B2 SLC45A2
SLC6A15 SLC6A17 SNCA SNX8 SOX10 ST3GAL4 ST3GAL6 STX7 TBC1D16 TBC1D7 TEKTIP1 TFAP2A TRIM51 TRIM63 TRPM1 TRPV2 TSPAN10 TYR TYRP1 VAT1 VPS33B WDFY1 WDR81 ZNF106 ZNF749
